Organism: Mus musculus
Source: miEAA, GO Annotations indirect mature

microRNAs (1):
mmu-miR-21a-5p

microRNA set: negative regulation of neuron projection arborization (GO:0150013)
